FEM1C (Homo sapiens): relations recorded in curated interaction databases

FEM1C interacts with ARIH1 (BioGRID) [PMID 27565346]; BCL2L11 (BioGRID) [PMID 21988832]; CDK5R1 (BioGRID) [PMID 33398170]; CEP63 (IntAct/BioGRID) [PMID 32296183]; COPS5 (IntAct/BioGRID) [PMID 21145461]; CUL2 (IntAct/BioGRID) [PMID 21145461, 33961781]; CUL5 (IntAct/BioGRID) [PMID 28514442, 33961781]; DCLK1 (IntAct/BioGRID) [PMID 32707033]; ELAVL1 (BioGRID) [PMID 19322201]; ELOB (BioGRID) [PMID 31253590]; FERMT2 (IntAct) [PMID 31413325]; GLMN (IntAct/BioGRID) [PMID 28514442, 33961781]; GPS1 (BioGRID) [PMID 33961781]; HNF4A (BIND) [PMID 14988562]; LZTS2 (IntAct/BioGRID) [PMID 25416956]; MALT1 (IntAct/BioGRID) [PMID 32296183]; MCM8 (IntAct/BioGRID) [PMID 32296183]; OR51B2 (BioGRID) [PMID 33398168]; PNMA1 (IntAct/BioGRID) [PMID 25416956]; RPGRIP1 (IntAct/BioGRID) [PMID 25416956]; SIL1 (BioGRID) [PMID 33398168, 33398170]; SLBP (BioGRID) [PMID 28118078]; TCEAL1 (IntAct/BioGRID) [PMID 19615732].
FEM1C is in a complex with CUL2 (IntAct) [PMID 14681455, 22649776, 27222660, 29779948, 33398170]; ELOB (IntAct) [PMID 14681455, 22649776, 27222660, 29779948, 33398170]; ELOC (IntAct) [PMID 14681455, 22649776, 27222660, 29779948, 33398170]; RBX1 (IntAct) [PMID 14681455, 22649776, 27222660, 29779948, 33398170].